Organism: Homo sapiens
Source: Enrichr library ProteomicsDB 2020
Set type: proteins with high abundance in a cell line or tissue by mass spectrometry
Resource: https://www.proteomicsdb.org/

Genes (188):
ACTB, ACTG1, ACY1, ADAT1, AHDC1, AHR, AKT3, ALDH1A3, AMACR, AMOTL1, ANKIB1, ANPEP, ANXA1, ARG1, ARHGAP39, ATP5MF, BARD1, BCOR, BSCL2, C15orf40, C1QBP, CA5B, CA9, CADM4, CALU,
CAPS, CASZ1, CBFA2T2, CBX8, CDK16, CDK2AP1, CFL1, CHCHD4, CLMN, CNIH4, CNTNAP1, COL4A2, CSPG4, CSPP1, DAP, DDX59, DPY30, DYNLL1, EIF5A, ELOVL1, EPC1, ERO1B, EVI5, FAAP100, FAM114A1,
FBXO11, FCER1G, FKBP10, FMNL3, FRMD4A, GEMIN7, GLS2, GNAS, GNG12, GSN, GTF2H5, GTF2IRD1, H1-2, H1-3, H2BC26, HAPLN1, HNRNPC, HNRNPK, HOMER3, HSBP1, IFT81, IGF1R, IL13RA2, ILF2, INPP5F,
IRF2BPL, ITGB8, KCNN4, KDM6A, KHDRBS1, LARP6, LATS1, LMNA, LMTK2, LOXL4, LPCAT4, LYST, MAGEA4, MAGOH, MANSC1, MAPK1IP1L, MARCKSL1, MAVS, MED7, MELTF, MOCOS, MPI, MT2A, MTAP, MYL6B,
NDEL1, NES, NHSL1, NUCKS1, PAFAH1B2, PDE1C, PDLIM3, PHC2, PHF12, PHF21A, PJA2, PLOD3, PLXNA2, POLI, POLR3H, POMGNT1, PPP1R35, PRAF2, PRKCSH, PRKD1, PRR14L, PXN, PYGB, QDPR, R3HDM4,
RBMX, REST, RGL2, RNF121, RNF5, RPLP0, RPLP1, RPLP2, RPS5, RTN4, S100A1, SCAMP3, SEC61G, SENP6, SENP8, SF1, SH3BGRL3, SH3PXD2A, SIK2, SLC20A1, SLC26A2, SLC30A6, SLC4A7, SNRPE, SNX14,
SOD3, SOX10, SPATS2L, SPHK2, SPRY4, SREBF2, SSH1, STARD13, STOML2, STRA6, SYNM, TANC2, TBX3, TCEAL3, TCF7L2, THEM4, TMEM115, TNRC18, TNRC6C, TOMM22, TOMM6, TOR1AIP2, TPCN1, TRERF1, TSC22D1,
TSEN15, TTC21B, UBQLN1, UBXN6, UGT8, UQCRFS1, USP40, VCP, YIF1B, YIPF2, ZBTB2, ZNF148, ZNF316

Gene list: Melanoma A-375 BTO:0002806 DEWinfluence TracePeakMethod
